# Dental Pulp Exposure

Organism: Homo sapiens
Source: Rat Genome Database disease ontology annotations
Evidence codes: ISO sequence orthology

The result of pathological changes in the hard tissue of a tooth caused by carious lesions, mechanical factors, or trauma, which render the pulp susceptible to bacterial invasion from the external environment.

Genes annotated directly (6):
- CD86 (CD86 molecule): ISO PMID:20113783; ISO PMID:20171363
- HCN1 (hyperpolarization activated cyclic nucleotide gated potassium channel 1): ISO PMID:17645513
- HCN2 (hyperpolarization activated cyclic nucleotide gated potassium and sodium channel 2): ISO PMID:17645513
- HCN3 (hyperpolarization activated cyclic nucleotide gated potassium channel 3): ISO PMID:17645513
- OPTN (optineurin): ISO PMID:16109995
- S100B (S100 calcium binding protein B): ISO PMID:20043976

Identifier: DOID:9000930
Parent terms: is a dental pulp disease
